Cartilage
Homo sapiens, miEAA, miRWalk Organs mature

microRNAs (2):
hsa-miR-9-5p, hsa-miR-22-3p
